pentosyltransferase activity (GO:0016763)
Rattus norvegicus, miEAA, GO Annotations indirect mature

microRNAs (2):
- rno-miR-7a-5p
- rno-miR-7b
